PRDM1 (Homo sapiens): relations recorded in MSigDB transcription factor motif sets

PRDM1 has its expression controlled by ALX1; AR; ATP12A; BACH2; CDX2; CEBPA; CEBPG; DDIT3; ELK1; ETS2; FOXA1; FOXA2; FOXC1; FOXD1; FOXF2; FOXI1; FOXJ1; FOXJ2; FOXO1; FOXO3; FOXO4; FOXQ1; GCM1; HNF1A; HNF4A.
PRDM1 has its expression controlled by HSF1; JUN; LEF1; LHX3; LMO2; MAFG; MECOM; MEF2A; MEIS1; MYOD1; NFE2; NFE2L1; NFE2L2; NR2F2; NR3C1; PAX2; PAX4; PDX1; PITX2; POU2F1; PPARA; SOX9; SRF; STAT5A; STAT5B.
PRDM1 has its expression controlled by TCF3; TEAD1; TRAF4; VSX1; ZEB1.